GO term: corpus callosum development
Species: Rattus norvegicus
Database: Gene Ontology annotations
Description: The process whose specific outcome is the progression of the corpus callosum over time, from its formation to the mature structure. The corpus callosum is a thick bundle of nerve fibers comprising a commissural plate connecting the two cerebral hemispheres. It consists of contralateral axon projections that provide communication between the right and left cerebral hemispheres.
Identifier: GO:0022038
Parent terms: is a animal gross anatomical part developmental process; part of telencephalon development
Child terms with annotated genes: corpus callosum morphogenesis (7)
Aspect: biological process
Evidence codes: IEA electronic annotation; IEP expression pattern; ISO sequence orthology; ISS sequence or structural similarity

Genes annotated directly (13):
- Cacna1c (calcium voltage-gated channel subunit alpha1 C): involved in, IEP PMID:22473424
- Dcc (DCC netrin 1 receptor): involved in, IEP PMID:22473424
- Ephb2 (Eph receptor B2): involved in, IEA; ISO
- Ephb3 (Eph receptor B3): involved in, IEA; ISO
- Kcna1 (potassium voltage-gated channel subfamily A member 1): involved in, IEP PMID:22473424; IEA
- Kcna2 (potassium voltage-gated channel subfamily A member 2): involved in, IEP PMID:22473424; IEA
- Kcna3 (potassium voltage-gated channel subfamily A member 3): involved in, IEP PMID:22473424; IEA
- Kcnc1 (potassium voltage-gated channel subfamily C member 1): involved in, IEP PMID:22473424
- Kcnc3 (potassium voltage-gated channel subfamily C member 3): involved in, IEP PMID:22473424
- Kcnc4 (potassium voltage-gated channel subfamily C member 4): involved in, IEP PMID:22473424
- Lpar1 (lysophosphatidic acid receptor 1): involved in, IEP PMID:9753172
- Rtn4r (reticulon 4 receptor): involved in, ISS; ISO
- Scn2a (sodium voltage-gated channel alpha subunit 2): involved in, IEP PMID:22473424

Genes annotated directly: acts upstream of or within, ISO (13):
Filip1 Ulk4 Wdr37 Atg16l1 Kif21b Coro1c Dmxl2 Wdr89 Herc1 Ptprs Rpgrip1l Cdk5 Wdr47

Genes annotated directly: involved in, ISO (4):
Nsun5, Rtn4rl1, Rtn4rl2, Ryk

Further genes annotated to more specific terms (7):
Bhlhe22, Nin, Pafah1b1, Prdm8, Szt2, Tsku, Zeb2
